Organism: Mus musculus
Source: Gene Ontology annotations
Aspect: molecular function
Evidence codes: IBA biological aspect of ancestor; IDA direct assay; IEA electronic annotation; IGI genetic interaction; IMP mutant phenotype; ISO sequence orthology; ISS sequence or structural similarity

Genes annotated directly (7):
- Acaa1a (acetyl-Coenzyme A acyltransferase 1A): enables, IGI with Acaa1b (part of fatty acid biosynthetic process) PMID:15043762; IEA; ISS; IBA; 2 more
- Hadha (hydroxyacyl-CoA dehydrogenase trifunctional multienzyme complex subunit alpha): enables, ISO
- Acaa1b (acetyl-Coenzyme A acyltransferase 1B): enables, IGI with Acaa1a (part of fatty acid biosynthetic process; occurs in peroxisomal matrix) PMID:15043762; IEA; IBA; ISO
- Acat3 (acetyl-Coenzyme A acetyltransferase 3): enables, IEA
- Acaa2: enables, IEA; ISS; ISO
- Hadhb (hydroxyacyl-CoA dehydrogenase trifunctional multienzyme complex subunit beta): enables, IDA (occurs in placenta) PMID:15240869; IMP (occurs in heart) PMID:17116638; IEA; ISS; 1 more
- Scp2 (sterol carrier protein 2, liver): enables, IEA; ISS; ISO; ISO PMID:11734571

Further genes annotated to more specific terms (2):
- Acat1 (acetyl-Coenzyme A acetyltransferase 1)
- Acat2 (acetyl-Coenzyme A acetyltransferase 2)

GO term: acetyl-CoA C-acyltransferase activity
Catalysis of the reaction: acyl-CoA + acetyl-CoA = CoA + 3-oxoacyl-CoA.
Identifier: GO:0003988
Synonyms: 2-keto-acyl thiolase activity; 3-ketoacyl coenzyme A thiolase activity; 3-ketoacyl-CoA thiolase activity; 3-ketothiolase activity; acetoacetyl-CoA beta-ketothiolase activity; acetyl-CoA acyltransferase activity
Parent terms: is a acyltransferase activity, transferring groups other than amino-acyl groups
Child terms with annotated genes: acetyl-CoA C-acetyltransferase activity (7)
